Phenotype: dilated pancreatic duct
Species: Mus musculus
Database: Mouse Genome Informatics, Mammalian Phenotype annotations of single-gene genotypes
Description: an increase in volume of the luminal space of the excretory duct of the exocrine pancreas that collects fluid containing digestive enzymes and transports it to the duodenum
Identifier: MP:0009144
Synonyms: dilated duct of Wirsung; dilated ductus pancreaticus; dilated Hoffmann duct; dilated pancreatic ducts; dilated Wirsung canal; dilated Wirsung's duct
Parent terms: is a abnormal pancreatic duct morphology

Genes whose perturbation gives this phenotype (8):
- Bicc1 (BicC family RNA binding protein 1): Bicc1<jcpk>/Bicc1<jcpk> PMID:7723240
- Cftr (CF transmembrane conductance regulator): Cftr<tm1Cam>/Cftr<tm1Cam> PMID:7685652
- Cys1 (cystin 1): Cys1<cpk>/Cys1<cpk> PMID:11004214; Cys1<cpk>/Cys1<cpk> PMID:4032601
- Invs (inversin): Invs<inv>/Invs<inv> PMID:9771707
- Pkd1 (polycystin 1, transient receptor potential channel interacting): Pkd1<tm1Jzh>/Pkd1<tm1Jzh> PMID:9326937; Pkd1<tm1Jzh>/Pkd1<+> PMID:11689485
- Pkd2 (polycystin 2, transient receptor potential cation channel): Pkd2<tm1Gwu>/Pkd2<tm1Gwu> PMID:18782757
- Pkhd1 (polycystic kidney and hepatic disease 1): Pkhd1<tm1Som>/Pkhd1<tm1Som> PMID:18202188; Pkhd1<tm1Cjwa>/Pkhd1<tm1Cjwa> PMID:17519956; Pkhd1<tm1Gwu>/Pkhd1<tm1Gwu> PMID:18235088
- Slc5a7 (solute carrier family 5 (choline transporter), member 7): Slc5a7<tm1a(KOMP)Wtsi>/Slc5a7<tm1a(KOMP)Wtsi>
